Organism: Homo sapiens
Source: Orphanet rare diseases and associated genes

Associated genes (1):
- OTX2 (orthodenticle homeobox 2): disease-causing germline mutation(s), PMID:15846561 PMID:20396904

Disease: Syndromic microphthalmia type 5
Syndromic microphthalmia, type 5 is characterized by the association of a range of ocular anomalies (anophthalmia, microphthalmia and retinal abnormalities) with variable developmental delay and central nervous system malformations.
Identifier: ORPHA:178364
Parent terms: is a Syndromic microphthalmia-anophthalmia-coloboma
